RER1 (Saccharomyces cerevisiae): relations recorded in curated interaction databases

RER1 interacts with ALG5 (BioGRID) [PMID 11792827]; MNS1 (BioGRID) [PMID 11792827]; NAB2 (BioGRID) [PMID 19840948]; SLF1 (BioGRID) [PMID 22271760].